# Ovarian_Newton06_35genes

Organism: Homo sapiens
Source: GeneSigDB
Tissue: Ovarian
Study organism: Human
Platform: Custom cDNA Array
Source paper: PMID 16557592, Table21

Table II. Expression Ratios Of the Most Significantly Different Genes Between Nonresponder and Responder Groups - The expression profiles of the 34 most significantly different genes between nonresponders and those that responded to treatment with no rela KRT18 fell marginally outside of the p < 0.02 cut-off.

Genes (26):
VPS53, DCN, RYR2, MYCN, NHERF1, DPP3, PPARG, ID2, MYCBP2, ARAP2, CCN3, RPL23, ZNF692, COL6A3, BEX3, GPX3, SERPINE1, IGF1R, CRYAB, CLDN1, PDIA4, CLEC4M, GABBR1, PANX1, NEXN,
KRT18
